gga-miR-193b-5p
Gallus gallus, miRDB v6.0

Method: targets predicted by MirTarget, scored from 50 to 100; a score above 80 is most likely real

Predicted targets, score 80 to 90 (35):
DMD SP8 EHMT1 PROCA1 ZIC2 STRADB UBAP2L LRRTM1 MARCKSL1 CSNK1E FAF2 MMD2 NDST4 PRMT2IP NFKBIZ MAN1A2 DAP FAM102A RARRES2 PYY SMAP1 SGCD IL1RL2 KLHDC8A PITX3
RNF166 MAGI2 FBLIM1 SENP5 RBP1 DBNDD2 CUBN PCDH17 NCEH1 PIGB

Predicted targets, score 90 to 100 (5):
- WFS1 (wolframin ER transmembrane glycoprotein)
- ABCB9 (ATP binding cassette subfamily B member 9)
- SBNO2 (strawberry notch homolog 2)
- IFFO2 (intermediate filament family orphan 2)
- CRIP1 (cysteine rich protein 1)

Transcript models since retired from RefSeq, score 80 or more (12):
- XM_015277811
- XM_015277812
- XM_015277815
- XM_015279494
- XM_015281593
- XM_015285443
- XM_015288542
- XM_015288544
- XM_015288545
- XM_015296739
- XM_015297180
- XM_416915
